Organism: Mus musculus
Source: miEAA, miRBase Seed family mature

microRNAs (1):
mmu-miR-872-5p

microRNA set: AGGUUAC
